Transcription factor: ZNF385D (zinc finger protein 385D)
Species: Homo sapiens
Database: ChEA3 tissue library, circulatory
Content: genes co-expressed with the factor in samples of this tissue

Co-expressed genes (300):
TOGARAM2 NPFFR1 RP11-307A17.2 KIR3DX1 GPLD1 METTL21A SAG MCF2L2 ADCY2 CA5A PLXDC1 RGMA CTCFL OPRD1 C3orf70 ZNF891 MDM4 PGBD4 PIAS2 PCDHGA8 LRRC74B FRRS1L NANOG SLC4A5 SLC35E3
ZNF273 SEC14L6 TMEM33 SFXN2 SUZ12P1 DMAC2L ANKS4B PDE6A ZNF493 C15orf40 RP11-111M22.2 CA5B ZNF566 C5AR2 NCOA1 TRMT9B GIPR CATSPER2 PDE1B CSMD3 ZNF527 ZNF665 HLA-DQA1 SCAND2P ZBP1
FAM221A ASPA CYP3A5 ARIH1 RP11-10O17.1 SEPTIN14 KLHL33 ZNF660 MMS22L FBXO48 ZNF383 SLC30A2 GPR83 ASB3 TIMM23B SLC14A2 RSKR ZNF826P TMEM236 SLC27A5 SPPL2A SRGAP1 DENND2C ZNF382 EML6
WDR31 ZNF556 ZBTB20 SH2D3A WFDC1 HYKK GDAP2 CFAP97D1 ATXN3 ESR2 FAM227A UQCRHL ZNF674 KCNA7 SLC24A4 GLB1L3 CYP4F8 CD38 ADGRF1 GPM6B VASH2 COL19A1 GARNL3 FOXP2 ACSF3
HSPBAP1 DNAL1 NOVA1 TFAP4 CHRNA7 CHST12 CTC-281F24.3 MYO18A CTD-2311M21.2 RP11-226E21.4 TSPAN19 LCLAT1 C12orf60 METTL8 EXOSC6 GPR85 CEP43 SAR1B SDK2 ADRB1 RP5-1198O20.5 ZNF431 MRPL42 XKR4 AP4S1
VENTX ERBB3 ZBTB8B ZNF713 KIF6 GSTO2 SSTR2 PDE12 SLC22A5 FBXO27 GTF2IRD2 NCMAP MAP3K13 ATP1B2 FBXO24 NAPG SCIN LCN15 RP11-762H8.2 TAS2R30 CYP1A2 HYCC2 RREB1 RC3H1 CREB5
FOXL2NB GPR155 AC156455.2 TRIM72 SLC30A4 ZNF969P CCDC30 PRDM7 CNOT2 FZD3 ZNF774 ETNK1 RP11-231P20.2 ZNF568 PCDHGB8P C2orf81 OMG CHDH KCNV1 POLR2J3 PRRG4 SLC25A16 CFAP68 GK5 OCLN
HACE1 OPRM1 PTBP2 RIC3 UGT1A1 WNT2B TLCD2 RO60 ANKRD20A19P MEIOC SHISAL2A NUGGC ZNF506 ILDR2 PLA2G2D ZNF101 UBE3D CROCCP3 AC007040.11 RNASEH2B PTGES3L TRIM73 GANC L2HGDH ZNF8
ZNF7 RPP14 AC010287.1 ALG14 TTC39B HCAR1 C4BPB A1BG PLA2G4D SLC35A3 AP003068.18 ZNG1A C16orf54 ZNF714 TSLIG3C GREB1 LILRB5 AVL9 HMGB3P16 TCEANC ZNF562 ACSBG1 KATNAL2 CNTNAP2 SACK1F
TTYH1 TCEANC2 CYB5R5 KLRD1 ABHD18 ZNF708 ZNF611 LILRA2 CLEC7A FAM106A CCR4 RPS6KA5 ZDHHC15 TRAPPC2 TYW5 RP5-1063M23.3 SPIB ZNF66 SLC71A3P CDKL1 ZNF121 MUC20 KRABD5 IYD EFCAB6
ZNF662 NUBPL GADL1 NAPB RP11-169L17.3 RGR AC004911.2 RP11-455G16.1 CA13 RP11-286N22.8 NCAM1 ALG10B FBXL20 TMC4 SYT15 LRRTM2 RHD SMYD4 RP11-648O15.1 THAP6 TSHZ2 AC000367.1 ZNF773 CFAP92 RNF157
ACSS3 CDC20B ADGRD2 ST8SIA1 KCNMB1 RUFY2 PCDHA4 SRGAP3 PTCHD1 INPP5B BHLHE23 SPN TRIM38 GYG2P1 AGO3 ETFBKMT ZNF835 AKAP5 HINFP PRSS59P KCNJ5 PLEKHA5 ACKR2 ZNF587 UBE2W
